GO term: tetrahydrobiopterin biosynthetic process
Species: Homo sapiens
Database: Gene Ontology annotations
Description: The chemical reactions and pathways resulting in the formation of tetrahydrobiopterin, the reduced form of biopterin (2-amino-4-hydroxy-6-(1,2-dihydroxypropyl)-pteridine). It functions as a hydroxylation coenzyme, e.g. in the conversion of phenylalanine to tyrosine.
Identifier: GO:0006729
Synonyms: 5,6,7,8-tetrahydrobiopterin biosynthetic process; tetrahydrobiopterin anabolism; tetrahydrobiopterin biosynthesis; tetrahydrobiopterin formation; tetrahydrobiopterin synthesis
Parent terms: is a diol biosynthetic process; is a pteridine-containing compound biosynthetic process; is a tetrahydrobiopterin metabolic process
Aspect: biological process
Evidence codes: IBA biological aspect of ancestor; IDA direct assay; IEA electronic annotation; IMP mutant phenotype; ISS sequence or structural similarity; TAS traceable author statement

Genes annotated directly (7):
- DHFR (dihydrofolate reductase): involved in, IMP (occurs in endothelial cell) PMID:23707606; ISS
- GCH1 (GTP cyclohydrolase 1): involved in, IMP PMID:17101830; IMP (occurs in endothelial cell) PMID:19666465; IDA PMID:7678411; IDA PMID:9445252; 1 more
- PCBD1 (pterin-4 alpha-carbinolamine dehydratase 1): involved in, IEA
- PCBD2 (pterin-4 alpha-carbinolamine dehydratase 2): involved in, IEA
- PTS (6-pyruvoyltetrahydropterin synthase): involved in, TAS PMID:3308682; IEA; IBA
- QDPR (quinoid dihydropteridine reductase): involved in, IBA
- SPR (sepiapterin reductase): involved in, TAS PMID:1883349; IEA; IBA
